Organism: Homo sapiens
Source: Enrichr library DSigDB
Set type: genes related to a drug: targets, kinase assay hits, perturbation signatures and literature links
Resource: http://tanlab.ucdenver.edu/DSigDB/DSigDBv1.0/

Genes (43):
MMP7, MAP2K7, MAP3K5, XIAP, VEGFA, CCNA2, BCL2, MAP2K6, MAPK3, TP53, HIF1A, CCNE1, CDK2, AKT1, RB1, FAS, STAT3, CYP2C9, RELA, BAX, CDKN1A, CYP1A2, RAF1, BID, CASP9,
TGFB1, MAP2K4, CCND1, TDP1, KDR, MAPK1, STK33, AR, CDK4, FOS, FASLG, JUN, EGLN1, TAS2R50, CASP3, CASP8, CYP3A4, BIRC5

Gene list: Andrographolide CTD 00001445
